Set: Thick Eyebrow
Species: Homo sapiens
Database: Harmonizome dataset DisGeNET Gene-Phenotype Associations
Description: Increased density/number and/or increased diameter of eyebrow hairs. (Human Phenotype Ontology, HP_0000574)
Link: https://www.disgenet.org/browser/0/1/0/C1853487
Set type: phenotype
Association: gene-phenotype associations curated from genetic association studies
Measurement: genetic association by data aggregation from genome-wide association and other genetic association studies

Genes (104):
OBSL1 NFIX FBXL4 KNL1 AUTS2 SETD5 CREBBP ARID1A ATP6V1B2 GUSB NACC1 GPRASP2 BPTF NAGLU NOTCH2 PHIP GNS WNT4 KMT2A KCNH1 MAN2B1 CCDC8 MGAT2 CDON ABCA5
RPS6KA3 CDH11 TRIO NSUN2 BCOR MEF2C FBXO31 ARID1B KCNK9 ATRX LEMD3 ROGDI SLC25A24 HECW2 SUMF1 FUCA1 TRPS1 RPS23 TP63 RUSC2 MBD5 PUF60 HDAC8 FRMD4A TAF6
NIPBL ARID2 SMARCA4 SMARCE1 ZSWIM6 HMGA2 ACER3 RET SOX11 TAF1 KMT2C MAGEL2 PSMD12 KCNK4 EP300 TFAP2B SMC1A WAC CHST3 MAP3K7 RNF125 KCNJ8 NBAS SHANK3 RAD21
SMARCB1 SLC35A2 SOX4 PHF6 SPECC1L RBM10 IDUA SMAD4 ABCC9 EXT1 AFF4 TMCO1 CHD1 VPS13B SLC9A6 LAS1L TMEM94 DPF2 CUL7 KIFBP SMC3 DOCK7 DNMT3A ERLIN2 PAX3
SMARCC2 B3GAT3 ANKRD11 IARS2
